axial mesoderm formation
Xenopus tropicalis, Gene Ontology annotations

The process that gives rise to the axial mesoderm. This process pertains to the initial formation of the structure from unspecified parts.

Identifier: GO:0048320
Parent terms: is a mesoderm formation; part of axial mesoderm morphogenesis
Aspect: biological process
Evidence codes: ISS sequence or structural similarity

Genes annotated directly (1):
- nodal1 (nodal homolog 1): acts upstream of or within, ISS
